Organism: Candida dubliniensis CD36
Source: Gene Ontology annotations
Aspect: biological process
Evidence codes: IEA electronic annotation

Genes annotated directly (2):
- FTH2 (Fth2p): acts upstream of or within, IEA
- FTR2 (Ftr2p): acts upstream of or within, IEA

Further genes annotated to more specific terms (2):
FRP1, FTR1

GO term: iron ion transmembrane transport
A process in which an iron ion is transported from one side of a membrane to the other by means of some agent such as a transporter or pore.
Identifier: GO:0034755
Synonyms: iron ion membrane transport; transmembrane iron transport
Parent terms: is a iron ion transport; is a monoatomic cation transmembrane transport
Child terms with annotated genes: iron ion import across plasma membrane (2)
